Organism: Danio rerio
Source: Gene Ontology annotations
Aspect: biological process
Evidence codes: IMP mutant phenotype

Genes annotated directly (8):
- nr2f1b (nuclear receptor subfamily 2, group F, member 1b): acts upstream of or within, IMP PMID:38263801
- nr2f2 (nuclear receptor subfamily 2, group F, member 2): acts upstream of or within, IMP PMID:38263801
- wnt1 (wingless-type MMTV integration site family, member 1): acts upstream of or within, IMP PMID:15659486
- tcf7l1b (transcription factor 7 like 1b): acts upstream of or within, IMP PMID:15659486
- nr2f1a (nuclear receptor subfamily 2, group F, member 1a): acts upstream of or within, IMP PMID:38263801
- pou5f3 (POU domain, class 5, transcription factor 3): acts upstream of or within, IMP PMID:11923201
- rfng (RFNG O-fucosylpeptide 3-beta-N-acetylglucosaminyltransferase): acts upstream of or within, IMP PMID:15659486
- wnt8a (wingless-type MMTV integration site family, member 8a): acts upstream of or within, IMP PMID:15703279

GO term: brain segmentation
Division of the brain into a series of semi-repetitive parts or segments.
Identifier: GO:0035284
Parent terms: is a segmentation; part of brain development; part of central nervous system segmentation
